TRAIL receptor 1 (TRAIL-R1)
Therapeutic Target Database, clinical trial target

Gene: TNFRSF10A
Synonyms: Tumor necrosis factor receptor superfamily member 10A; TRAILR1; TNF-related apoptosis-inducing ligand receptor 1; Death receptor 4; DR4; CD261; APO2
Class: Cytokine receptor
Function: The adapter molecule FADD recruits caspase-8 to the activated receptor. The resulting death-inducing signaling complex (DISC) performs caspase-8 proteolytic activation which initiates the subsequent cascade of caspases (aspartate-specific cysteine proteases) mediating apoptosis. Promotes the activation of NF-kappa-B. Receptor for the cytotoxic ligand TNFSF10/TRAIL.

Drugs by highest clinical status
Phase 2: Mapatumumab (modulator)
Discontinued in Phase 1/2: RhApo2L/TRAIL (agonist)
Investigative: DR-5/DR-4 cross reactive mabs
